Griscelli syndrome type 1
Danio rerio, Alliance of Genome Resources disease annotations

A Griscelli syndrome characterized by silvery gray sheen of the hair, hypopigmentation of the skin and neurological impairment without immunodeficiency that has material basis in mutations in the MYO5A gene on chromosome 15q21.2.

Identifier: DOID:0060832
Synonyms: Griscelli-Prunieras syndrome type 1; Griscelli-Pruniéras syndrome type 1; Griscelli syndrome, cutaneous and neurological type; Griscelli syndrome, cutaneous and neurologic type; Griscelli syndrome with neurological impairment; Griscelli syndrome with neurologic impairment
Parent terms: is a Griscelli syndrome
Evidence codes: IEA electronic annotation

Associated genes (3):
- myo5aa (myosin VAa): implicated via orthology, IEA based on MYO4 (Sce), MYO5A (Hsa), Myo5a (Mmu), hum-2 (Cel)
- myo5ab (myosin VAb): implicated via orthology, IEA based on MYO4 (Sce), MYO5A (Hsa), Myo5a (Mmu), hum-2 (Cel)
- myo5b (myosin VB): implicated via orthology, IEA based on MYO4 (Sce), hum-2 (Cel)
